GO term: protein-containing complex
Species: Caenorhabditis elegans
Database: Gene Ontology annotations
Description: A stable assembly of two or more macromolecules, i.e. proteins, nucleic acids, carbohydrates or lipids, in which at least one component is a protein and the constituent parts function together.
Identifier: GO:0032991
Synonyms: macromolecular complex; macromolecule complex; protein containing complex
Parent terms: is a cellular_component
Child terms with annotated genes: HIR complex (1); condensin complex (10); origin recognition complex (5); gamma-tubulin complex (6); outer kinetochore (15); Prp19 complex (13); collagen trimer (6); DNA replication factor C complex (5); transcription regulator complex (174); proteasome regulatory particle (24); eukaryotic translation initiation factor 2 complex (4); eukaryotic translation initiation factor 3 complex (15); eukaryotic translation elongation factor 1 complex (2); nascent polypeptide-associated complex (2); troponin complex (8); muscle thin filament tropomyosin (1); microtubule associated complex (62); Arp2/3 protein complex (8); spectrin (1); cohesin complex (7); F-actin capping protein complex (2); proteasome activator complex (1); proteasome regulatory particle, base subcomplex (12); proteasome regulatory particle, lid subcomplex (12); prefoldin complex (7); myosin complex (29); methionyl glutamyl tRNA synthetase complex (1); translation release factor complex (2); proteasome core complex, beta-subunit complex (7); proteasome accessory complex (25); junctional membrane complex (1); intraciliary transport particle (19); intraciliary transport particle A (6); intraciliary transport particle B (14); axonemal heterotrimeric kinesin-II complex (3); nucleocytoplasmic transport complex (4); septin complex (3); SCAR complex (5); Ndc80 complex (4); Rad17 RFC-like complex (1); filamentous actin (5); mismatch repair complex (4); piccolo histone acetyltransferase complex (1); protein-DNA complex (112); DNA recombinase mediator complex (2); CAF-1 complex (2); BBSome (9); Seh1-associated complex (4); MKS complex (5); ESCRT complex (20); MCM complex (6); signaling receptor complex (100); RAVE complex (2); tubulin complex (1); Ski complex (2); ASAP complex (2); canonical inflammasome complex (1); protein phosphatase inhibitor complex (3); FHF complex (3); SMAD protein complex (7)
Aspect: cellular component
Further genes annotated only to more specific terms: 2325
Evidence codes: IBA biological aspect of ancestor; IDA direct assay; IEA electronic annotation; IMP mutant phenotype; IPI physical interaction; ISS sequence or structural similarity

Genes annotated directly (19):
- ced-4 (Cell death protein 4): part of, IDA PMID:16208361
- crb-1 (uncharacterized protein): part of, IBA
- dct-1 (NIP3 homolog): part of, IPI with ced-3, ced-9 PMID:9824163
- erl-1 (Erlin): part of, IMP PMID:22269071; IEA
- fem-1 (Sex-determining protein fem-1): part of, IMP PMID:23760267
- fem-2 (Protein phosphatase fem-2): part of, IMP PMID:23760267
- fem-3 (Sex-determination protein fem-3): part of, IMP PMID:23760267
- gld-2 (Poly(A) RNA polymerase gld-2;polynucleotide adenylyltransferase): part of, IDA PMID:19460348
- hsp-90 (Heat shock protein 90): part of, IDA PMID:26593036; IPI with UniProtKB:P04150, hsp-90, pph-5 PMID:26593036; IBA
- odr-4 (Odorant response abnormal protein 4): part of, IDA (part of endoplasmic reticulum membrane) PMID:24603482
- odr-8 (Ufm1-specific protease): part of, IDA (part of endoplasmic reticulum membrane) PMID:24603482
- pph-5 (Serine/threonine specific protein phosphatases domain-containing protein;Serine/threonine-protein phosphatase 5): part of, IDA PMID:26593036
- R06F6.8 (Guanine nucleotide exchange factor subunit R06F6.8): part of, ISS
- R08D7.4 (Complex 1 LYR protein domain-containing protein;Complex1_LYR_dom domain-containing protein): part of, IBA
- rib-1 (Exostosin-1 homolog): part of, IDA PMID:17237233
- rib-2 (Exostosin-like-3 homolog): part of, IDA PMID:17237233
- rnp-8 (RRM domain-containing protein): part of, IDA PMID:19460348
- spas-1 (Spastin homolog): part of, IPI with spas-1 PMID:19619244
- spp-3 (Saposin B-type domain-containing protein): part of, IDA PMID:22677064

Genes annotated directly: part of, IEA (35):
- his-42 (Histone H3)
- Y47D3A.21 (Density-regulated protein homolog)
- rbm-17 (Splicing factor 45)
- his-40 (Histone H3)
- klp-20 (Kinesin-like protein klp-20)
- his-49 (Histone H3)
- osm-3 (Osmotic avoidance abnormal protein 3)
- his-71 (Histone H3.3 type 1)
- smc-3 (Structural maintenance of chromosomes protein 3)
- his-55 (Histone H3)
- klp-11 (Kinesin-like protein)
- his-72 (Histone H3.3 type 2)
- mdt-20 (Mediator of RNA polymerase II transcription subunit 20)
- F02E9.10 (WD_REPEATS_REGION domain-containing protein)
- smc-4 (Structural maintenance of chromosomes protein 4)
- cap-1 (F-actin-capping protein subunit alpha)
- dpy-27 (Chromosome condensation protein dpy-27)
- him-1 (Structural maintenance of chromosomes protein 1)
- his-45 (Histone H3)
- rfc-3 (Replication factor C subunit 3)
- his-27 (Histone H3)
- his-63 (Histone H3)
- his-17 (Histone H3)
- mix-1 (Mitotic chromosome and X-chromosome-associated protein mix-1)
- his-6 (Histone H3)
- his-25 (Histone H3)
- his-2 (Histone H3)
- his-59 (Histone H3)
- gei-8 (Nuclear receptor corepressor 1)
- his-13 (Histone H3)
- lam-1 (Laminin subunit beta-1)
- pcf-11 (CID domain-containing protein;Polyadenylation and cleavage factor homolog 11)
- bub-1 (Mitotic checkpoint serine/threonine-protein kinase bub-1)
- his-9 (Histone H3)
- his-32 (Histone H3)
